Compound: Vanylglycol
Species: Homo sapiens
Database: DSigDB
Evidence: PubChem bioassay activity

Targets (1):
- GLS (glutaminase): Potency 4.4668 uM
